Organism: Homo sapiens
Source: Harmonizome dataset GeneRIF Biological Term Annotations
Set type: biological term
Association: gene-biological term associations from literature-supported statements describing functions of genes
Measurement: association by literature curation

Genes (695):
IFNG, SDC4, FUT3, RAB11FIP1, IFNAR1, SRSF5, PXN, CIT, CALCA, ERCC2, FCGR1A, SELE, ZC3HAV1, GRK1, MEN1, DBR1, HTATSF1, MUC1, HLA-A, TLR7, HSPA4, AKAP1, BCL2L1, MAF, B2M,
CYBB, FCGRT, IL32, PDGFB, CTDP1, NONO, PML, ULBP2, CSNK2A1, TARBP1, RPS6KA3, MYD88, CXCR4, GLS, PAK2, MIR128-1, BCL2, SART3, SWAP70, MPL, ITGAL, APOL1, EDN1, CTNNB1, FURIN,
CPSF3, FEZ1, FN1, CYP2B6, SELPLG, KLRC1, RAF1, ATM, ZBP1, ABCE1, KPNB1, TNIP1, TK1, CXCR5, SLC28A2, CMKLR1, CFL1, GLS2, MBL2, LGALS1, CAMP, DLG1, FPR2, KLF2, NOS2,
IL18R1, PPM1A, TNPO3, MYC, BROX, EEF2, IFITM1, PDPN, RANBP2, SRSF4, HMGB1, SREBF2, MOV10, CCL3L1, RUNX1, TRAF3, GTF2I, TRA2A, CDC42, CLU, MON2, TRIM5, HLA-DQB1, LCP2, HGS,
LMNA, CPSF6, LARP7, CAV1, TRA2B, TCF4, CCL14, PLEC, SOD2, RIGI, IFNA1, DDX5, SERPING1, CD80, ERAP2, PRF1, CCL3, SPP1, SIGLEC1, MT1E, P2RY2, LYN, BCL2L11, CD40, LGALS9,
CD63, PDCD1, LRPPRC, AXIN1, EHMT2, KAT5, DEFB103B, RBX1, APOBEC3F, TLR3, RAC1, TDP2, CLK1, KARS1, GEMIN2, COMMD1, PTGS2, IL10, AP3M1, FYB1, ARHGDIB, DPP4, DHX9, ITGB7, PPP1CC,
APOBEC3A, AGFG1, LILRB2, XRN2, TRAF2, PDE8A, IRF1, PIK3CG, DHX30, AATF, IFNGR2, HP, TLR8, LIMK1, CLEC4A, NFE2L2, NELFE, CDK11B, VIPR2, CCL2, HSPB1, SRSF1, SDCBP, MX2, CCL8,
CD40LG, CLK2, TNF, RNF125, IL17D, IL7, KIR2DS4, RELA, ELOB, HSP90AA1, ANXA2, IL21, MUC6, S100A8, HEXIM1, HUWE1, WFDC1, AP3D1, RNF216, CD74, BTRC, MMP9, FEN1, IFNL3, IFNAR2,
CD8A, KAT2A, PURA, HNRNPR, BID, TCERG1, ILF3, MIR146A, HCK, MSN, TRIM22, ADAM17, GRB2, SP140, NFKB1, TOM1L1, CD209, TSG101, AP1M1, FADD, SERPINA1, PARP1, DAXX, STK38, XPO1,
YBX1, CD86, HNRNPU, DEFB1, H3-4, TNFRSF10B, CCL21, APLNR, CCNT1, MAPK13, NFATC2, CC2D1A, PIK3CA, GZMB, HIF1A, CNP, KIF4A, PRKCZ, NEDD8, APOBEC3B, HFE, IFNL2, TGFB1, CUL4A, IRF3,
TRA, VPS4A, SLC29A2, CEBPA, VPS18, ICAM3, PRKRA, RORC, IL4R, CMKLR2, SLC40A1, IL4, KIR3DS1, CD28, CCNK, PRKCD, NFYA, TCF7L2, IL12RB1, SHC1, SYNCRIP, XRCC5, ZC3H12A, HNRNPA1, GAPDH,
ITGB5, SLC2A1, HLA-G, RAD18, SLPI, DDX17, AFF4, SLIT2, MAP3K7, SLC29A1, CXCL13, VIPR1, IL12B, PLD1, ABCA1, NEWENTRY, SGMS2, CFLAR, SMARCA5, TRIM28, NFIB, KPNA2, MIR32, NHERF1, TRAF5,
MMP2, CCR3, CMTM2, MAP2K1, HSPG2, SLAMF1, RN7SK, ATP5F1B, DNM2, CEBPB, DMBT1, ZNF639, FASLG, PLSCR1, PLIN3, PTPRC, USF2, IAPP, TIRAP, MT1X, IFITM3, TSPO, WRN, MUC5B, CSNK2B,
AP3B1, VBP1, CCL19, PPARG, RAD51, CRABP2, ITGAV, DEFB4A, LGALS3BP, A4GALT, SNW1, GLIPR1, EIF4G2, KIR2DL2, IL17A, TOP1, PAAF1, DDX6, ZNF175, MT1H, MST1R, CLEC4G, BST2, SRC, EXOSC10,
NGF, SGTA, NEDD4, IPO7, TLR9, ETS1, RB1, CXCR6, ENTPD1, CASP3, VEGFA, MCM3AP, IFNGR1, MAP3K5, IL1B, NAMPT, TFAP2A, IL18, TLR2, TLR5, RAB14, GNLY, PLAUR, SRSF6, SOCS1,
HAVCR2, PENK, TLR4, TNFRSF4, ICAM1, SIGLEC5, PDZD8, EIF4G1, CYP1A1, GNAI2, CASP1, NCAM1, PVR, NFKBIA, ZBTB7B, STAT3, DDX24, PRKCB, PSIP1, ADAR, MIF, SQSTM1, GNB3, HDAC1, MTDH,
NBN, ADCY9, IL16, HDAC6, SFTPD, CDKN1A, ITGA4, SUPT6H, IL6, IFNA2, EGR1, NUP98, PPP1R13L, CD81, CTCF, IL13, APOBEC3H, FAS, CBFB, HCP5, MAPK8, ZFP57, VCAM1, AKT1, CD44,
YY1, KIR3DL1, TNFSF10, EMD, RNF115, ZBTB7A, RFPL3, BTLA, TEC, SAP18, PIP5K1A, PRKDC, DRD2, ST14, SLC28A1, CD36, FLNA, DNAJB1, SETDB1, KHDRBS1, MAPK12, SUV39H1, APH1B, TLN1, ITK,
APOBEC3C, TOP2A, SP3, MOG, CNBP, OCLN, EED, PPIA, CCL4L2, NOTCH2, NUP153, PF4, NOX4, SDC3, DDX3X, CDK1, CD207, STK38L, MIR132, DCLRE1C, FCN2, SRSF7, NFAT5, CLEC1B, S100A9,
CTNNA1, SUMO1, HLA-DRB1, S100B, CDK9, CREBBP, DCAF1, ELAVL1, EIF2AK4, SP1, EHD4, ACKR1, IL1A, CTSB, COPS5, DICER1, NKRF, PCNA, DEFA1, PIM1, DNM1, EHMT1, IFITM2, CCR2, POLR2A,
SFPQ, CX3CR1, CNTF, SMARCB1, EIF4E, FOXP3, MIR155, TREX1, TARBP2, CUL4B, CXCL10, ATR, S100A12, SLC1A2, SLC28A3, DNAJB6, PAFAH1B1, DEFA5, STAU2, EIF5A, GSN, HLA-C, ERAP1, TIMD4, CASP9,
NEDD4L, CIITA, HDGFL2, AP2A1, POLR1H, SAA1, UBE2I, HMGA1, TP53, HDGFL3, IL2RA, SEMG1, BAG3, MAPK1, ABCC4, SATB1, SETX, IL2, ISG15, HAX1, MMP1, RPAIN, IL27, MRC1, LCK,
CLTC, APOBEC3G, NFATC1, MRE11, CDK2, F2R, FCGR2C, CXCR3, HAMP, CD96, HAVCR1, HNRNPA2B1, WEE1, CARD8, PDLIM7, EZR, RDX, VCL, NEAT1, DDB1, EIF3F, SIVA1, AGO2, CCL5, HNRNPK,
CD4, DNMT1, PLAU, FMR1, LILRB1, RN7SL1, CHMP4A, CUL5, ITGB2, CHMP4B, SIRT1, PIN1, DYRK1A, KCNK3, CRX, PRMT6, TP73, TERT, DYNC1H1, BIRC5, CTLA4, USF1, UNG, KLF13, CNR2,
LRP1, ADCYAP1R1, DEFA3, CXCL12, CXCL8, DBN1, ZNF350, CREB1, IRF7, UBASH3A, NMT1, CCNA1, ITPR1, MATR3, CD274, CSF1, TRAF6, MT1G, SELL, KCNH3, PLD2, STAU1, RAB7A, UPF1, KAT2B,
HLA-E, PACS1, ATF4, ROBO1, CBX5, SAMHD1, APP, NUP62, NLRP3, GRN, CDCA7L, IGF2BP1, RRM2, CEP55, ACTB, RBL2, FOXD3, HLA-B, CXCR2, HERC5, CCR5, KLF6, JUN, EIF2AK2, CEL,
TOP2B, MAPK3, PTN, SDC2, PDCD6IP, CEBPG, CBX3, CD9, SPN, SUPT5H, KPNA4, ARF6, MTOR, DEFA6, VDR, SERPINB2, ADAM10, CXCR1, CLEC4M, CD14, FCGR3A, BCL11B, XCL1, NLRP1, ADCY4,
CDKN2A, KIF5B, NEFL, CSF1R, LY96, IFNL1, FCRL4, APOBEC3D, SOCS3, ZFP36, ELOC, HSF1, MAPK14, SRSF2, MIR29A, HDAC4, NPC1, SIGLEC7, STAT1, MUC7

Gene list: hiv1
